positive regulation of potassium ion import across plasma membrane
Sus scrofa, Gene Ontology annotations

Any process that activates or increases the frequency, rate or extent of potassium ion import across the plasma membrane.

Identifier: GO:1903288
Synonyms: positive regulation of potassium import; positive regulation of potassium ion uptake; up regulation of potassium import; up regulation of potassium ion import; up regulation of potassium ion uptake; up-regulation of potassium import
Parent terms: is a positive regulation of potassium ion transmembrane transport; is a regulation of potassium ion import
Regulates: positively regulates potassium ion import across plasma membrane
Aspect: biological process
Evidence codes: IBA biological aspect of ancestor; IDA direct assay; IEA electronic annotation

Genes annotated directly (2):
- ATP1B1 (ATPase Na+/K+ transporting subunit beta 1): involved in, IDA (occurs in kidney outer medulla cell; occurs in renal medulla) PMID:18075585; IDA PMID:19542013; IEA
- ATP1B2 (ATPase Na+/K+ transporting subunit beta 2): involved in, IEA

Genes annotated directly: involved in, IBA (4):
- WNK2 (WNK lysine deficient protein kinase 2)
- WNK1 (WNK lysine deficient protein kinase 1)
- WNK3 (WNK lysine deficient protein kinase 3)
- WNK4 (WNK lysine deficient protein kinase 4)
